# DIHYDROGAMBOGIC ACID

Organism: Homo sapiens
Source: DGIdb

Targets (11):
- VDR (vitamin D receptor): DTC
- MAPK1 (mitogen-activated protein kinase 1): DTC
- CYP3A4 (cytochrome P450 family 3 subfamily A member 4): DTC
- ALOX15 (arachidonate 15-lipoxygenase): DTC
- MAPT (microtubule associated protein tau): DTC
- POLK (DNA polymerase kappa): DTC
- BLM (BLM RecQ like helicase): DTC
- TP53 (tumor protein p53): DTC
- HSD17B10 (hydroxysteroid 17-beta dehydrogenase 10): DTC
- KAT2A (lysine acetyltransferase 2A): DTC
- USP1 (ubiquitin specific peptidase 1): DTC
